GO term: mRNA 5'-diphosphatase activity
Species: Candida albicans SC5314
Database: Gene Ontology annotations
Description: Catalysis of the removal of a 5' terminal diphosphate from the 5'-triphosphate end of an mRNA, leaving a 5'-monophosphate end.
Identifier: GO:0034353
Parent terms: is a polynucleotide 5'-phosphatase activity; is a pyrophosphatase activity; is a catalytic activity, acting on RNA
Aspect: molecular function
Evidence codes: IBA biological aspect of ancestor

Genes annotated directly (2):
- CAALFM_C106800WA (decapping nuclease): enables, IBA
- CAALFM_CR05160CA (uncharacterized protein): enables, IBA
